# M1 neuron(WBbt:0004488)

Organism: Caenorhabditis elegans
Source: WormEnrichr library Anatomic Associations WormBase 2018
Set type: genes associated with an anatomical structure

Genes (16):
C10C6.7, ceh-34, dbl-1, fax-1, glr-2, gpa-2, gpla-1, inx-13, lite-1, lury-1, pnc-1, ric-19, tbx-2, tor-2, unc-17, unc-47
